# stage 2 neuroblast

Organism: Drosophila melanogaster
Source: FlyBase phenotype annotations (phenotypic class, or the anatomical structure affected)

A neuroblast delaminating in the second wave of neuroblast delamination from the ventral neuroectoderm. This stage begins in embryonic stage 9 ending in stage 10, and the neuroblasts primarily delaminate into the intermediate column (Doe, 1992).

Genes whose perturbation gives this phenotype (1):
- SoxN (SoxNeuro): SoxN<GA1192> PMID:12183372

Further genes annotated to more specific terms (14):
brk, CycE, Egfr, gsb, hh, hkb, insc, N, pdm2, ptc, slp1, slp2, vnd, wg

Identifier: FBbt:00001383
Parent terms: is a neuroblast
Child terms with annotated genes: neuroblast NB2-2 (3); neuroblast NB4-2 (13); neuroblast NB6-2 (2); neuroblast NB7-2 (1)
